GO term: axonemal dynein complex assembly
Species: Danio rerio
Database: Gene Ontology annotations
Description: The aggregation, arrangement and bonding together of a set of components to form an axonemal dynein complex, a dynein complex found in eukaryotic cilia and flagella, in which the motor domain heads interact with adjacent microtubules to generate a sliding force which is converted to a bending motion.
Identifier: GO:0070286
Synonyms: dynein arm assembly
Parent terms: is a protein-containing complex assembly; part of axoneme assembly
Child terms with annotated genes: outer dynein arm assembly (9); inner dynein arm assembly (6)
Aspect: biological process
Evidence codes: IBA biological aspect of ancestor; IEA electronic annotation; IGI genetic interaction; IMP mutant phenotype; ISS sequence or structural similarity

Genes annotated directly (12):
- pih1d1 (PIH1 domain containing 1): acts upstream of or within, IMP PMID:29741156
- dnaaf2 (dynein axonemal assembly factor 2): acts upstream of or within, IGI with ZFIN:ZDB-GENO-190204-1 PMID:29741156; IMP PMID:29741156 | involved in, IEA; IBA
- ruvbl1 (RuvB-like AAA ATPase 1): acts upstream of or within, IMP PMID:29113992 | involved in, IEA
- ttc12 (tetratricopeptide repeat domain 12): involved in, IBA
- dnaaf3l (dynein axonemal assembly factor 3 like): involved in, IEA; IBA
- pih1d2 (PIH1 domain containing 2): acts upstream of or within, IGI with ZFIN:ZDB-GENO-190204-1 PMID:29741156; IMP PMID:29741156
- drc2 (dynein regulatory complex subunit 2): involved in, IEA; IBA
- ruvbl2 (RuvB-like AAA ATPase 2): acts upstream of or within, IMP PMID:23858445 | involved in, IEA
- spag1a (sperm associated antigen 1a): involved in, IMP PMID:24055112
- odad3 (outer dynein arm docking complex subunit 3): involved in, IMP PMID:25192045
- daw1 (dynein assembly factor with WD repeats 1): acts upstream of or within, IMP PMID:20568242 | involved in, IMP PMID:20568242; IBA; IEA
- drc1 (dynein regulatory complex subunit 1 homolog (Chlamydomonas)): involved in, IEA; ISS; IBA

Genes annotated directly: involved in, ISS (5):
- ccdc39 (coiled-coil domain 39 molecular ruler complex subunit)
- ccdc40 (coiled-coil domain 40 molecular ruler complex subunit)
- dnaaf10 (dynein axonemal assembly factor 10)
- dnaaf11 (dynein axonemal assembly factor 11)
- dnai4 (dynein axonemal intermediate chain 4)

Further genes annotated to more specific terms (9):
- dnai2b (dynein, axonemal, intermediate chain 2b)
- dnah12 (dynein, axonemal, heavy chain 12)
- dnal1 (dynein, axonemal, light chain 1)
- odad4 (outer dynein arm docking complex subunit 4)
- dnah7 (dynein, axonemal, heavy chain 7)
- zmynd10 (zinc finger, MYND-type containing 10)
- dnah3 (dynein axonemal heavy chain 3)
- clxn (calaxin)
- pierce1 (piercer of microtubule wall 1)
